Organism: Homo sapiens
Source: LncTarD

Positively regulated targets (19):
- ABCC10 (ATP binding cassette subfamily C member 10): Colorectal cancer, ceRNA(let-7i), cell proliferation(+);apoptosis process(-); PMID 31013434
- ACTN4 (actinin alpha 4): Prostate cancer, ceRNA(miR-518b), cell proliferation(+);cell migration(+); PMID 31971633
- CDH1 (cadherin 1): Ovarian cancer, cell proliferation(+);cell invasion(+);prognosis(-); PMID 27737536
- CTNNB1 (catenin beta 1): Gastric cancer, histone modification, cell proliferation(+);cell invasion(+); Ovarian cancer, cell proliferation(+);cell invasion(+);prognosis(-); PMID 28441948, 27737536
- EZH2 (enhancer of zeste 2 polycomb repressive complex 2 subunit): Malignant glioma, ceRNA(miR-214-3p), cell growth(+);cell invasion(+);cell migration(+); Gastric cancer, interact with protein, cell cycle(-);cell metastasis(+);cell proliferation(+);cell invasion(+); Pre-eclampsia, interact with protein, cell proliferation(+);cell migration(+); Non-small cell lung cancer, interact with protein, epithelial to mesenchymal transition(+); Uveal melanoma, interact with protein, cell proliferation(+);cell invasion(+); Hepatocellular carcinoma, interact with protein, cell proliferation(+); Hepatocellular carcinoma, interact with protein, cell migration(+);cell invasion(+); PMID 28946213, 28441948, 27651312, 30195759, 28615992, 28749709, 28829501, 31493246
- HMGB2 (high mobility group box 2): Malignant glioma, ceRNA(miR-130a-5p), cell growth(+);cell metastasis(+);cell proliferation(+);apoptosis process(-); PMID 30657566
- HOXA7 (homeobox A7): Pre-eclampsia, ceRNA(miR-15b-5p), cell proliferation(-); PMID 30195759
- MMP9 (matrix metallopeptidase 9): Ovarian cancer, cell proliferation(+);cell invasion(+);prognosis(-); PMID 27737536
- PIM1 (Pim-1 proto-oncogene, serine/threonine kinase): Oral squamous cell carcinoma, ceRNA(miR-214-3p), cell proliferation(+);tumor growth(+);apoptosis process(-);chemoresistance(+); PMID 31275988
- RAB3D (RAB3D, member RAS oncogene family): Osteosarcoma, ceRNA(miR-125a-5p), cell proliferation(+);cell migration(+);apoptosis process(-); PMID 31191012
- SMAD5 (SMAD family member 5): Keloid formation, ceRNA(miR-124-3p), cell proliferation(+);cell migration(+); PMID 31411918
- SNAI1 (snail family transcriptional repressor 1): Ovarian cancer, cell proliferation(+);cell invasion(+);prognosis(-); PMID 27737536
- SP1 (Sp1 transcription factor): Non-small cell lung cancer, ceRNA(miR-124), cell proliferation(+);cell invasion(+); PMID 29034803
- SRSF1 (serine and arginine rich splicing factor 1): Gastric cancer, cell proliferation(+);cell invasion(+); PMID 31235999
- STAT3 (signal transducer and activator of transcription 3): Liver cancer, ceRNA(miR-15a-3p), cell growth(+);cell migration(+); PMID 31099097
- TGFbetaR1: Keloid formation, ceRNA(miR-124-3p), apoptosis process(-);angiogenesis(+); PMID 31878829
- TWIST1 (twist family bHLH transcription factor 1): Ovarian cancer, cell proliferation(+);cell invasion(+);prognosis(-); PMID 27737536
- VEGFA (vascular endothelial growth factor A): Ovarian cancer, cell proliferation(+);cell invasion(+);prognosis(-); PMID 27737536
- VIM (vimentin): Ovarian cancer, cell proliferation(+);cell invasion(+);prognosis(-); PMID 27737536

Negatively regulated targets (13):
- CDKN1A (cyclin dependent kinase inhibitor 1A): Uveal melanoma, histone modification, cell proliferation(+);cell invasion(+); PMID 28749709
- HOXA11 (homeobox A11): Hepatocellular carcinoma, DNA methylation, WNT signaling pathway(+); PMID 31757938
- KLF2 (KLF transcription factor 2): Gastric cancer, histone modification, cell proliferation(+);cell invasion(+); Gastric cancer, expression regulation, cell proliferation(+);cell invasion(+); PMID 28441948, 32712234
- LATS1 (large tumor suppressor kinase 1): Hepatocellular carcinoma, histone modification, cell proliferation(+); PMID 28829501
- miR-124: Uveal melanoma, sponge, cell proliferation(+);cell invasion(+); Lung cancer, sponse, cell proliferation;cell invasion;cell metastasis;apoptosis process; Hepatocellular carcinoma, sponge, cell migration(+);cell invasion(+); PMID 28749709, 30417217, 31493246
- miR-140-5p: Malignant glioma, sponge, tumorigenesis(+); PMID 28832185
- MIR125A (microRNA 125a): Malignant glioma, sponge, cell proliferation(+);cell migration(+);cell invasion(+);apoptosis process(-); PMID 31737190
- MIR1297 (microRNA 1297): Gastric cancer, sponge, cell proliferation(+);cell invasion(+); PMID 27651312
- MIR148A (microRNA 148a): Gastric cancer, sponge, cell invasion(+);cell migration(+);WNT/beta-catenin signaling pathway(+); PMID 32009419
- MIR155 (microRNA 155): Hypopharyngeal squamous cell carcinoma, sponge, cell proliferation(+);cell migration(+); PMID 31987067
- MIR200B (microRNA 200b): Non-small cell lung cancer, epigenetic regulation, epithelial to mesenchymal transition(+); Lung cancer, sponse, cell proliferation;cell invasion;cell metastasis;apoptosis process; PMID 28615992, 30417217
- PRSS8 (serine protease 8): Gastric cancer, expression regulation, cell proliferation(+);cell invasion(+); PMID 32712234
- RND3 (Rho family GTPase 3): Pre-eclampsia, histone modification, cell proliferation(-);cell migration(-); PMID 30195759

Targets, other relation (5):
- DNMT1 (DNA methyltransferase 1): Gastric cancer, interact with protein, cell proliferation(+);cell invasion(+); Non-small cell lung cancer, interact with protein, epithelial to mesenchymal transition(+); PMID 27651312, 28615992
- ERBB2 (erb-b2 receptor tyrosine kinase 2): Gastric cancer, ceRNA(miR-331-3p), cell proliferation(+);cell invasion(+); PMID 32712234
- KDM1A (lysine demethylase 1A): Gastric cancer, interact with protein, cell proliferation(+);cell invasion(+); Pre-eclampsia, interact with protein, cell proliferation(+);cell migration(+); PMID 27651312, 30195759
- STAU1 (staufen double-stranded RNA binding protein 1): Gastric cancer, interact with protein, cell cycle(+);cell metastasis(+); PMID 28441948
- WDR5 (WD repeat domain 5): Gastric cancer, interact with protein, cell cycle(+);cell metastasis(+); PMID 28441948

Regulator (lncRNA or gene): HOXA11-AS (HOXA11 antisense RNA)
